LSM6
Homo sapiens, miEAA, NPInter mature

microRNAs (4):
hsa-miR-1302, hsa-miR-147b-3p, hsa-miR-31-3p, hsa-miR-500a-3p
